GO term: negative regulation of lymphocyte chemotaxis
Species: Rattus norvegicus
Database: Gene Ontology annotations
Description: Any process that stops, prevents or reduces the frequency, rate or extent of lymphocyte chemotaxis.
Identifier: GO:1901624
Synonyms: down regulation of lymphocyte chemotaxis; down-regulation of lymphocyte chemotaxis; downregulation of lymphocyte chemotaxis
Parent terms: is a negative regulation of leukocyte chemotaxis; is a regulation of lymphocyte chemotaxis; is a negative regulation of lymphocyte migration
Regulates: negatively regulates lymphocyte chemotaxis
Child terms with annotated genes: negative regulation of natural killer cell chemotaxis (3)
Aspect: biological process
Evidence codes: ISO sequence orthology

Genes annotated directly (1):
- Padi2 (peptidyl arginine deiminase 2): involved in, ISO

Further genes annotated to more specific terms (3):
- Ccl2 (C-C motif chemokine ligand 2)
- Klre1 (killer cell lectin like receptor E1)
- Klrk1 (killer cell lectin like receptor K1)
